# RTV1 (AT1G49480) (part 1 of 4)

Organism: Arabidopsis thaliana
Source: AGRIS AtRegNet

DAP-seq targets, PMID 27203113 (11343):
3BETAHSD/D2, 4CL1, 4CL3, 4CL5, 4CL8, 5PTASE11, 5PTase12, A/N-InvC, A/N-InvD, AAC1, AAC2, AAE11, AAE12, AAE15, AAE16, AAH, AAO3, AAP1, AAP2, AAP3, AAP5, AAP6, AAP7, AAP8, AAPT2,
AAR3, AATP1, ABA4, ABAP1, ABC4, ABCA11, ABCA2, ABCA4, ABCA5, ABCA7, ABCA9, ABCB1, ABCB14, ABCB15, ABCB17, ABCB19, ABCB2, ABCB20, ABCB28, ABCB5, ABCB6, ABCC1, ABCC10, ABCC12, ABCC2,
ABCC3, ABCD1, ABCE2, ABCF1, ABCF5, ABCG10, ABCG11, ABCG13, ABCG18, ABCG2, ABCG20, ABCG21, ABCG22, ABCG24, ABCG25, ABCG29, ABCG3, ABCG30, ABCG31, ABCG32, ABCG34, ABCG37, ABCG38, ABCG39, ABCG4,
ABCG8, ABCI19, ABCI20, ABCI8, ABF1, ABF3, ABF4, ABH1, ABI1, ABI2, ABI3, ABIL2, ABIL3, ABO3, ABO5, ABR1, ABS2, ACA.l, ACA1, ACA10, ACA2, ACA4, ACA6, ACA7, ACA8,
ACA9, ACAT2, ACBP5, ACC1, ACC2, ACD2, ACD32.1, ACD5, ACD6, ACDO1, ACHT4, ACI1, ACL, ACLA-2, ACLB-2, ACO1, ACO2, ACO3, ACP2, ACP3, ACR3, ACR4, ACR5, ACR7, ACS,
ACS10, ACS11, ACS4, ACS5, ACS6, ACS8, ACT7, ACT8, ACX1, ADA2B, ADAP, ADC2, ADF1, ADF10, ADF2, ADF3, ADF5, ADF7, ADK1, ADL6, ADNT1, ADPG1, ADR1, ADS1, ADS2,
ADT1, ADT4, AFB2, AFB4, AFB5, AFH14, AFP1, AFP2, AFP3, AGB1, AGC1.5, AGC1.7, AGC2-1, AGD1, AGD13, AGD4, AGD9, AGF2, AGG3, AGK2, AGL102, AGL103, AGL104, AGL12, AGL14,
AGL16, AGL17, AGL18, AGL20, AGL26, AGL28, AGL29, AGL31, AGL33, AGL34, AGL36, AGL38, AGL39, AGL42, AGL46, AGL48, AGL49, AGL51, AGL54, AGL57, AGL62, AGL66, AGL67, AGL71, AGL72,
AGL78, AGL79, AGL80, AGL82, AGL83, AGL85, AGL86, AGL87, AGL88, AGL90, AGL91, AGL93, AGL95, AGL98, AGO10, AGO2, AGO4, AGO5, AGO7, AGO9, AGP10, AGP13, AGP14, AGP15, AGP16,
AGP17, AGP18, AGP24, AGP31, AGP40, AGP5, AGP6, AGP7, AGP9, AGT3, AGY1, AHG1, AHL1, AHL19, AHL20, AHL22, AHP1, AHP2, AHP3, AIB, AIF1, AIG2, AIL7, AILP1, AIM1,
AIR3, AIRP1, AK-HSDH I, AK-HSDH II, AKN2, AL4, AL5, AL6, ALA3, AlaAT1, ALAAT2, ALATS, ALB3, ALC, ALD1, ALDH11A3, ALDH2B4, ALDH2B7, ALDH2C4, ALDH3H1, ALE1, ALG10, ALG12, ALIS1, ALMT12,
ALMT9, ALP, ALPHA DOX2, alpha-ADR, ALPHA-SNAP1, ALPHA-VPE, ALY3, AMSH1, AMT1;2, AN3, ANAC026, ANAC087, ANL2, ANNAT1, ANNAT7, ANT, ANT1, ANX1, AOC1, AOC2, AOC3, AOP1, AOP2, AOP3, AOS,
AOX1D, AP2, APC10, APC2, APC8, APD1, APE2, APG8A, APG9, APK2A, APK2B, APL, APP1, APR1, APR3, APRL4, APRL5, APRL6, APRL7, APRR2, APRR4, APRR6, APS1, APS4, APT3,
APT4, APY1, APY2, AR401, AR781, AR791, ARA4, ARAB-1, ARAC1, ARAC5, ARAC9, ARASP, ARCK1, ARD3, ARD4, ARF1, ARF10, ARF12, ARF13, ARF14, ARF16, ARF17, ARF19, ARF22, ARF23,
ARF4, ARF6, ARF9, ARFB1A, ARFB1C, ARG1, ARGAH1, ARI1, ARI15, ARI16, ARI3, ARI4, ARI5, ARI9, ARIA, ARK2, ARK3, ARL2, ARLA1A, ARLA1C, ARO3, ARP1, ARP8, ARPC1A, ARPN,
ARR11, ARR3, ARR4, ARR7, ARR9, ArRABA1h, ARSK1, AS1, AS2, ASE1, ASG1, ASG5, ASG8, ASHH1, ASL15, ASL5, ASN1, ASP2, ASP3, ASPGA1, ASPGB1, AST56, AST91, AT-HSFB2B, AT-P4H-1,
AT14A, At17.1, AT1G01180, AT1G01240, AT1G01250, AT1G01260, AT1G01320, AT1G01400, AT1G01471, AT1G01490, AT1G01570, AT1G01630, AT1G01800, AT1G01830, AT1G01980, AT1G02030, AT1G02080, AT1G02210, AT1G02228, AT1G02270, AT1G02350, AT1G02360, AT1G02370, AT1G02391, AT1G02410,
AT1G02460, AT1G02480, AT1G02540, AT1G02600, AT1G02610, AT1G02620, AT1G02650, AT1G02660, AT1G02700, AT1G02710, AT1G02890, AT1G02965, AT1G02990, AT1G03022, AT1G03050, AT1G03070, AT1G03103, AT1G03180, AT1G03240, AT1G03270, AT1G03350, AT1G03457, AT1G03570, AT1G03590, AT1G03610,
AT1G03620, AT1G03660, AT1G03710, AT1G03720, AT1G03730, AT1G03740, AT1G03830, AT1G03982, AT1G04000, AT1G04171, AT1G04200, AT1G04230, AT1G04280, AT1G04290, AT1G04330, AT1G04360, AT1G04390, AT1G04425, AT1G04430, AT1G04555, AT1G04570, AT1G04645, AT1G04700, AT1G04770, AT1G04778,
AT1G04780, AT1G04880, AT1G04900, AT1G04910, AT1G04990, AT1G05090, AT1G05135, AT1G05170, AT1G05240, AT1G05270, AT1G05280, AT1G05291, AT1G05320, AT1G05340, AT1G05370, AT1G05380, AT1G05430, AT1G05440, AT1G05540, AT1G05575, AT1G05650, AT1G05660, AT1G05785, AT1G05805, AT1G05980,
AT1G06002, AT1G06050, AT1G06060, AT1G06070, AT1G06090, AT1G06120, AT1G06148, AT1G06149, AT1G06170, AT1G06200, AT1G06340, AT1G06370, AT1G06690, AT1G06700, AT1G06860, AT1G06880, AT1G06890, AT1G06925, AT1G06980, AT1G07100, AT1G07128, AT1G07135, AT1G07175, AT1G07190, AT1G07200,
AT1G07220, AT1G07270, AT1G07280, AT1G07470, AT1G07480, AT1G07580, AT1G07615, AT1G07680, AT1G07690, AT1G07710, AT1G07728, AT1G07870, AT1G08035, AT1G08110, AT1G08160, AT1G08170, AT1G08220, AT1G08270, AT1G08315, AT1G08340, AT1G08440, AT1G08592, AT1G08670, AT1G08800, AT1G08900,
AT1G09010, AT1G09026, AT1G09060, AT1G09160, AT1G09230, AT1G09250, AT1G09260, AT1G09310, AT1G09370, AT1G09486, AT1G09500, AT1G09580, AT1G09620, AT1G09625, AT1G09645, AT1G09650, AT1G09812, AT1G09880, AT1G09920, AT1G09932, AT1G09935, AT1G09980, AT1G10095, AT1G10120, AT1G10140,
AT1G10350, AT1G10385, AT1G10410, AT1G10417, AT1G10419, AT1G10610, AT1G10640, AT1G10650, AT1G10682, AT1G10690, AT1G10745, AT1G10750, AT1G10790, AT1G10820, AT1G10865, AT1G10900, AT1G11070, AT1G11100, AT1G11112, AT1G11125, AT1G11150, AT1G11160, AT1G11170, AT1G11175, AT1G11230,
AT1G11270, AT1G11320, AT1G11362, AT1G11370, AT1G11540, AT1G11572, AT1G11590, AT1G11608, AT1G11660, AT1G11670, AT1G11700, AT1G11765, AT1G11770, AT1G11780, AT1G11820, AT1G11925, AT1G11930, AT1G11950, AT1G11960, AT1G12015, AT1G12020, AT1G12050, AT1G12070, AT1G12130, AT1G12190,
AT1G12244, AT1G12250, AT1G12330, AT1G12380, AT1G12423, AT1G12470, AT1G12500, AT1G12600, AT1G12620, AT1G12663, AT1G12665, AT1G12669, AT1G12670, AT1G12672, AT1G12870, AT1G12930, AT1G12990, AT1G13195, AT1G13200, AT1G13360, AT1G13370, AT1G13380, AT1G13390, AT1G13410, AT1G13448,
AT1G13460, AT1G13470, AT1G13605, AT1G13609, AT1G13630, AT1G13635, AT1G13640, AT1G13720, AT1G13755, AT1G13840, AT1G13930, AT1G13940, AT1G13970, AT1G14020, AT1G14040, AT1G14120, AT1G14240, AT1G14250, AT1G14260, AT1G14270, AT1G14330, AT1G14340, AT1G14345, AT1G14390, AT1G14430,
AT1G14450, AT1G14460, AT1G14580, AT1G14590, AT1G14600, AT1G14630, AT1G14640, AT1G14686, AT1G14770, AT1G14910, AT1G14930, AT1G14990, AT1G15015, AT1G15200, AT1G15430, AT1G15490, AT1G15560, AT1G15630, AT1G15640, AT1G15680, AT1G15730, AT1G15757, AT1G15772, AT1G15840, AT1G15850,
AT1G15920, AT1G15930, AT1G15940, AT1G15970, AT1G16270, AT1G16310, AT1G16360, AT1G16500, AT1G16510, AT1G16670, AT1G16750, AT1G16760, AT1G16840, AT1G16858, AT1G16860, AT1G16950, AT1G17030, AT1G17145, AT1G17147, AT1G17150, AT1G17360, AT1G17410, AT1G17430, AT1G17665, AT1G17744,
AT1G17780, AT1G17830, AT1G17940, AT1G18000, AT1G18010, AT1G18120, AT1G18130, AT1G18170, AT1G18470, AT1G18530, AT1G18540, AT1G18550, AT1G18610, AT1G18660, AT1G18700, AT1G18720, AT1G18735, AT1G18740, AT1G18760, AT1G18773, AT1G18780, AT1G18990, AT1G19000, AT1G19010, AT1G19040,
AT1G19060, AT1G19086, AT1G19160, AT1G19170, AT1G19230, AT1G19320, AT1G19380, AT1G19410, AT1G19450, AT1G19460, AT1G19490, AT1G19560, AT1G19680, AT1G19835, AT1G19840, AT1G19880, AT1G19900, AT1G19960, AT1G20250, AT1G20280, AT1G20300, AT1G20320, AT1G20370, AT1G20380, AT1G20590,
AT1G20600, AT1G20640, AT1G20795, AT1G20820, AT1G20823, AT1G20910, AT1G21000, AT1G21010, AT1G21020, AT1G21080, AT1G21140, AT1G21150, AT1G21300, AT1G21320, AT1G21326, AT1G21340, AT1G21350, AT1G21370, AT1G21420, AT1G21440, AT1G21475, AT1G21480, AT1G21490, AT1G21500, AT1G21510,
AT1G21525, AT1G21528, AT1G21630, AT1G21670, AT1G21730, AT1G21738, AT1G21810, AT1G21830, AT1G21835, AT1G21864, AT1G21920, AT1G21925, AT1G21960, AT1G21975, AT1G21990, AT1G22030, AT1G22040, AT1G22060, AT1G22065, AT1G22100, AT1G22110, AT1G22120, AT1G22140, AT1G22160, AT1G22170,
AT1G22180, AT1G22190, AT1G22200, AT1G22250, AT1G22320, AT1G22330, AT1G22350, AT1G22403, AT1G22410, AT1G22420, AT1G22430, AT1G22460, AT1G22470, AT1G22480, AT1G22490, AT1G22570, AT1G22600, AT1G22610, AT1G22690, AT1G22700, AT1G22720, AT1G22730, AT1G22767, AT1G22810, AT1G22850,
AT1G22930, AT1G22950, AT1G23000, AT1G23030, AT1G23037, AT1G23050, AT1G23070, AT1G23074, AT1G23100, AT1G23149, AT1G23150, AT1G23170, AT1G23180, AT1G23200, AT1G23201, AT1G23205, AT1G23240, AT1G23270, AT1G23300, AT1G23330, AT1G23340, AT1G23350, AT1G23500, AT1G23510, AT1G23570,
AT1G23600, AT1G23620, AT1G23640, AT1G23650, AT1G23710, AT1G23724, AT1G23790, AT1G23810, AT1G23880, AT1G23950, AT1G23960, AT1G23980, AT1G24062, AT1G24068, AT1G24130, AT1G24140, AT1G24145, AT1G24147, AT1G24148, AT1G24200, AT1G24220, AT1G24250, AT1G24270, AT1G24310, AT1G24420,
AT1G24530, AT1G24600, AT1G24620, AT1G24650, AT1G24686, AT1G24733, AT1G24938, AT1G25240, AT1G25275, AT1G25300, AT1G25400, AT1G25422, AT1G25480, AT1G25500, AT1G25550, AT1G25570, AT1G25988, AT1G26090, AT1G26270, AT1G26290, AT1G26320, AT1G26350, AT1G26370, AT1G26400, AT1G26410,
AT1G26558, AT1G26590, AT1G26610, AT1G26620, AT1G26720, AT1G26730, AT1G26762, AT1G26796, AT1G26797, AT1G26815, AT1G26850, AT1G26860, AT1G26916, AT1G26920, AT1G26921, AT1G26930, AT1G26940, AT1G27000, AT1G27030, AT1G27040, AT1G27090, AT1G27120, AT1G27190, AT1G27200, AT1G27210,
AT1G27213, AT1G27240, AT1G27250, AT1G27430, AT1G27540, AT1G27560, AT1G27565, AT1G27580, AT1G27660, AT1G27671, AT1G27690, AT1G27750, AT1G27820, AT1G27860, AT1G27880, AT1G27921, AT1G28002, AT1G28080, AT1G28100, AT1G28120, AT1G28190, AT1G28240, AT1G28260, AT1G28280, AT1G28281,
AT1G28305, AT1G28310, AT1G28323, AT1G28390, AT1G28395, AT1G28400, AT1G28447, AT1G28510, AT1G28591, AT1G28630, AT1G28680, AT1G29000, AT1G29010, AT1G29020, AT1G29080, AT1G29090, AT1G29120, AT1G29160, AT1G29179, AT1G29190, AT1G29220, AT1G29320, AT1G29620, AT1G29640, AT1G29650,
AT1G29660, AT1G29670, AT1G29850, AT1G29950, AT1G29951, AT1G29952, AT1G30016, AT1G30030, AT1G30050, AT1G30070, AT1G30080, AT1G30090, AT1G30130, AT1G30160, AT1G30190, AT1G30200, AT1G30250, AT1G30280, AT1G30282, AT1G30310, AT1G30320, AT1G30340, AT1G30350, AT1G30475, AT1G30660,
AT1G30740, AT1G30757, AT1G30780, AT1G30820, AT1G30830, AT1G30870, AT1G30940, AT1G30990, AT1G31040, AT1G31050, AT1G31090, AT1G31093, AT1G31100, AT1G31130, AT1G31163, AT1G31210, AT1G31250, AT1G31258, AT1G31274, AT1G31300, AT1G31310, AT1G31319, AT1G31540, AT1G31550, AT1G31660,
AT1G31670, AT1G31690, AT1G31710, AT1G31730, AT1G31750, AT1G31780, AT1G31850, AT1G31875, AT1G31900, AT1G31940, AT1G31983, AT1G31990, AT1G32020, AT1G32030, AT1G32045, AT1G32049, AT1G32090, AT1G32110, AT1G32190, AT1G32250, AT1G32280, AT1G32337, AT1G32360, AT1G32385, AT1G32420,
AT1G32460, AT1G32530, AT1G32600, AT1G32650, AT1G32670, AT1G32690, AT1G32700, AT1G32740, AT1G32763, AT1G32780, AT1G32860, AT1G32910, AT1G32920, AT1G32928, AT1G32930, AT1G33020, AT1G33055, AT1G33080, AT1G33090, AT1G33110, AT1G33120, AT1G33135, AT1G33170, AT1G33180, AT1G33190,
AT1G33200, AT1G33220, AT1G33250, AT1G33260, AT1G33330, AT1G33420, AT1G33450, AT1G33460, AT1G33470, AT1G33510, AT1G33550, AT1G33600, AT1G33607, AT1G33610, AT1G33612, AT1G33615, AT1G33700, AT1G33709, AT1G33740, AT1G33750, AT1G33760, AT1G33770, AT1G33780, AT1G33785, AT1G33810,
AT1G33817, AT1G33840, AT1G33860, AT1G33880, AT1G33910, AT1G33930, AT1G33940, AT1G33950, AT1G34030, AT1G34042, AT1G34100, AT1G34150, AT1G34200, AT1G34250, AT1G34300, AT1G34315, AT1G34320, AT1G34330, AT1G34340, AT1G34380, AT1G34392, AT1G34440, AT1G34470, AT1G34500, AT1G34520,
AT1G34530, AT1G34545, AT1G34560, AT1G34570, AT1G34580, AT1G34610, AT1G34640, AT1G34660, AT1G34740, AT1G34750, AT1G34770, AT1G34844, AT1G35035, AT1G35060, AT1G35120, AT1G35146, AT1G35150, AT1G35170, AT1G35180, AT1G35183, AT1G35186, AT1G35200, AT1G35210, AT1G35220, AT1G35242,
AT1G35270, AT1G35320, AT1G35350, AT1G35360, AT1G35365, AT1G35420, AT1G35430, AT1G35435, AT1G35461, AT1G35465, AT1G35480, AT1G35510, AT1G35513, AT1G35537, AT1G35570, AT1G35590, AT1G35600, AT1G35614, AT1G35630, AT1G35640, AT1G35663, AT1G35690, AT1G35700, AT1G35735, AT1G35740,
AT1G35745, AT1G35760, AT1G35780, AT1G35790, AT1G35820, AT1G35830, AT1G35840, AT1G35890, AT1G35900, AT1G35950, AT1G35990, AT1G36010, AT1G36030, AT1G36035, AT1G36050, AT1G36060, AT1G36070, AT1G36078, AT1G36105, AT1G36110, AT1G36130, AT1G36150, AT1G36185, AT1G36190, AT1G36200,
AT1G36225, AT1G36250, AT1G36272, AT1G36280, AT1G36320, AT1G36350, AT1G36380, AT1G36406, AT1G36441, AT1G36480, AT1G36485, AT1G36490, AT1G36510, AT1G36580, AT1G36630, AT1G36640, AT1G36650, AT1G36660, AT1G36670, AT1G36675, AT1G36690, AT1G36710, AT1G36720, AT1G36730, AT1G36732,
AT1G36740, AT1G36745, AT1G36770, AT1G36775, AT1G36880, AT1G36890, AT1G36915, AT1G36925, AT1G36936, AT1G36940, AT1G36950, AT1G36960, AT1G36970, AT1G36980, AT1G36990, AT1G37000, AT1G37113, AT1G37120, AT1G38065, AT1G38140, AT1G38416, AT1G40104, AT1G41827, AT1G41850, AT1G41855,
AT1G42300, AT1G42420, AT1G42430, AT1G42440, AT1G42450, AT1G42470, AT1G42480, AT1G42490, AT1G42525, AT1G42530, AT1G42570, AT1G42580, AT1G42595, AT1G42655, AT1G42924, AT1G42960, AT1G42980, AT1G43000, AT1G43010, AT1G43020, AT1G43030, AT1G43040, AT1G43140, AT1G43145, AT1G43150,
AT1G43180, AT1G43195, AT1G43245, AT1G43280, AT1G43310, AT1G43320, AT1G43330, AT1G43580, AT1G43600, AT1G43630, AT1G43665, AT1G43680, AT1G43690, AT1G43715, AT1G43723, AT1G43730, AT1G43765, AT1G43766, AT1G43777, AT1G43781, AT1G43810, AT1G43835, AT1G43845, AT1G43897, AT1G43910,
AT1G43980, AT1G43997, AT1G44010, AT1G44020, AT1G44030, AT1G44050, AT1G44075, AT1G44094, AT1G44150, AT1G44180, AT1G44224, AT1G44286, AT1G44510, AT1G44542, AT1G44608, AT1G44674, AT1G44707, AT1G44740, AT1G44760, AT1G44770, AT1G44810, AT1G44820, AT1G44830, AT1G44990, AT1G45000,
AT1G45010, AT1G45100, AT1G45150, AT1G45160, AT1G45163, AT1G45207, AT1G45243, AT1G45256, AT1G45403, AT1G45688, AT1G45760, AT1G45832, AT1G45904, AT1G46192, AT1G46336, AT1G46552, AT1G46840, AT1G47280, AT1G47317, AT1G47320, AT1G47340, AT1G47380, AT1G47390, AT1G47395, AT1G47405,
AT1G47410, AT1G47430, AT1G47480, AT1G47485, AT1G47495, AT1G47497, AT1G47520, AT1G47530, AT1G47578, AT1G47606, AT1G47625, AT1G47650, AT1G47655, AT1G47670, AT1G47705, AT1G47770, AT1G47780, AT1G47783, AT1G47790, AT1G47813, AT1G47830, AT1G47860, AT1G47880, AT1G47885, AT1G47900,
AT1G47980, AT1G48040, AT1G48060, AT1G48080, AT1G48095, AT1G48100, AT1G48230, AT1G48280, AT1G48290, AT1G48330, AT1G48340, AT1G48422, AT1G48450, AT1G48460, AT1G48580, AT1G48590, AT1G48610, AT1G48660, AT1G48670, AT1G48720, AT1G48730, AT1G48745, AT1G48750, AT1G48770, AT1G48780,
AT1G48800, AT1G48810, AT1G48820, AT1G48890, AT1G48900, AT1G48912, AT1G48950, AT1G48970, AT1G48990, AT1G49000, AT1G49050, AT1G49090, AT1G49110, AT1G49200, AT1G49260, AT1G49280, AT1G49310, AT1G49330, AT1G49350, AT1G49360, AT1G49420, AT1G49440, AT1G49450, AT1G49475, AT1G49520,
AT1G49560, AT1G49580, AT1G49610, AT1G49650, AT1G49715, AT1G49800, AT1G49830, AT1G49840, AT1G49930, AT1G49952, AT1G50020, AT1G50040, AT1G50060, AT1G50080, AT1G50210, AT1G50280, AT1G50290, AT1G50325, AT1G50330, AT1G50340, AT1G50410, AT1G50450, AT1G50590, AT1G50630, AT1G50650,
AT1G50660, AT1G50670, AT1G50720, AT1G50760, AT1G50770, AT1G50870, AT1G50880, AT1G50930, AT1G50950, AT1G50954, AT1G50980, AT1G51000, AT1G51010, AT1G51020, AT1G51035, AT1G51040, AT1G51050, AT1G51130, AT1G51172, AT1G51210, AT1G51230, AT1G51240, AT1G51300, AT1G51320, AT1G51330,
AT1G51350, AT1G51355, AT1G51400, AT1G51440, AT1G51520, AT1G51550, AT1G51570, AT1G51580, AT1G51610, AT1G51670, AT1G51790, AT1G51802, AT1G51805, AT1G51810, AT1G51820, AT1G51830, AT1G51890, AT1G51900, AT1G51910, AT1G51920, AT1G51970, AT1G51990, AT1G52000, AT1G52020, AT1G52060,
AT1G52085, AT1G52090, AT1G52100, AT1G52110, AT1G52120, AT1G52140, AT1G52190, AT1G52191, AT1G52211, AT1G52300, AT1G52320, AT1G52350, AT1G52370, AT1G52390, AT1G52415, AT1G52420, AT1G52430, AT1G52440, AT1G52470, AT1G52550, AT1G52560, AT1G52565, AT1G52600, AT1G52610, AT1G52618,
AT1G52660, AT1G52680, AT1G52695, AT1G52696, AT1G52700, AT1G52710, AT1G52730, AT1G52770, AT1G52810, AT1G52840, AT1G52855, AT1G52857, AT1G52900, AT1G52990, AT1G53050, AT1G53110, AT1G53163, AT1G53190, AT1G53200, AT1G53285, AT1G53345, AT1G53366, AT1G53380, AT1G53400, AT1G53420,
AT1G53460, AT1G53600, AT1G53633, AT1G53690, AT1G53705, AT1G53770, AT1G53820, AT1G53930, AT1G53950, AT1G54010, AT1G54020, AT1G54035, AT1G54050, AT1G54095, AT1G54200, AT1G54217, AT1G54240, AT1G54280, AT1G54290, AT1G54310, AT1G54385, AT1G54410, AT1G54440, AT1G54445, AT1G54450,
AT1G54460, AT1G54530, AT1G54610, AT1G54620, AT1G54640, AT1G54650, AT1G54700, AT1G54720, AT1G54730, AT1G54740, AT1G54775, AT1G54790, AT1G54820, AT1G54850, AT1G54905, AT1G54930, AT1G54950, AT1G54955, AT1G55100, AT1G55205, AT1G55220, AT1G55221, AT1G55340, AT1G55430, AT1G55550,
AT1G55615, AT1G55690, AT1G55770, AT1G55805, AT1G56020, AT1G56145, AT1G56150, AT1G56210, AT1G56220, AT1G56230, AT1G56242, AT1G56270, AT1G56300, AT1G56380, AT1G56400, AT1G56415, AT1G56423, AT1G56480, AT1G56605, AT1G56612, AT1G56620, AT1G56630, AT1G56640, AT1G56660, AT1G56670,
AT1G56710, AT1G57550, AT1G57600, AT1G57613, AT1G57670, AT1G57710, AT1G57730, AT1G57740, AT1G57760, AT1G57777, AT1G57790, AT1G57830, AT1G57835, AT1G57840, AT1G57850, AT1G57860, AT1G58007, AT1G58010, AT1G58025, AT1G58040, AT1G58050, AT1G58110, AT1G58130, AT1G58235, AT1G58242,
AT1G58245, AT1G58320, AT1G58420, AT1G58460, AT1G58590, AT1G58643, AT1G59453, AT1G59550, AT1G59660, AT1G59722, AT1G59725, AT1G59740, AT1G59780, AT1G59790, AT1G59800, AT1G59835, AT1G59880, AT1G59930, AT1G59950, AT1G60000, AT1G60010, AT1G60060, AT1G60070, AT1G60095, AT1G60110,
AT1G60150, AT1G60160, AT1G60180, AT1G60200, AT1G60230, AT1G60300, AT1G60330, AT1G60380, AT1G60410, AT1G60420, AT1G60560, AT1G60580, AT1G60590, AT1G60670, AT1G60730, AT1G60740, AT1G60760, AT1G60783, AT1G60820, AT1G60835, AT1G60890, AT1G60990, AT1G61060, AT1G61065, AT1G61080,
AT1G61100, AT1G61105, AT1G61165, AT1G61170, AT1G61180, AT1G61230, AT1G61255, AT1G61260, AT1G61270, AT1G61320, AT1G61330, AT1G61420, AT1G61460, AT1G61620, AT1G61640, AT1G61650, AT1G61660, AT1G61667, AT1G61670, AT1G61685, AT1G61688, AT1G61730, AT1G61740, AT1G61750, AT1G61770,
AT1G61830, AT1G61840, AT1G61890, AT1G61900, AT1G61920, AT1G61930, AT1G62020, AT1G62030, AT1G62045, AT1G62050, AT1G62170, AT1G62181, AT1G62190, AT1G62290, AT1G62301, AT1G62305, AT1G62310, AT1G62320, AT1G62370, AT1G62410, AT1G62420, AT1G62422, AT1G62480, AT1G62500, AT1G62510,
AT1G62520, AT1G62530, AT1G62550, AT1G62660, AT1G62695, AT1G62770, AT1G62790, AT1G62840, AT1G62863, AT1G62870, AT1G62880, AT1G62975, AT1G63010, AT1G63040, AT1G63060, AT1G63100, AT1G63170, AT1G63190, AT1G63200, AT1G63210, AT1G63220, AT1G63240, AT1G63290, AT1G63295, AT1G63300,
AT1G63340, AT1G63410, AT1G63420, AT1G63430, AT1G63470, AT1G63480, AT1G63530, AT1G63550, AT1G63560, AT1G63570, AT1G63640, AT1G63720, AT1G63730, AT1G63810, AT1G63820, AT1G63835, AT1G63840, AT1G63850, AT1G63855, AT1G63920, AT1G63950, AT1G64050, AT1G64065, AT1G64140, AT1G64142,
AT1G64150, AT1G64180, AT1G64210, AT1G64290, AT1G64300, AT1G64330, AT1G64340, AT1G64355, AT1G64380, AT1G64385, AT1G64405, AT1G64420, AT1G64450, AT1G64470, AT1G64590, AT1G64610, AT1G64625, AT1G64650, AT1G64840, AT1G64870, AT1G64880, AT1G65000, AT1G65180, AT1G65210, AT1G65250,
AT1G65295, AT1G65481, AT1G65486, AT1G65490, AT1G65500, AT1G65510, AT1G65550, AT1G65570, AT1G65690, AT1G65780, AT1G65830, AT1G65845, AT1G65870, AT1G65875, AT1G65920, AT1G65940, AT1G65985, AT1G66000, AT1G66060, AT1G66080, AT1G66090, AT1G66100, AT1G66110, AT1G66130, AT1G66180,
AT1G66190, AT1G66210, AT1G66235, AT1G66260, AT1G66290, AT1G66310, AT1G66320, AT1G66345, AT1G66360, AT1G66420, AT1G66460, AT1G66475, AT1G66480, AT1G66553, AT1G66620, AT1G66690, AT1G66710, AT1G66760, AT1G66780, AT1G66790, AT1G66800, AT1G66830, AT1G66852, AT1G66855, AT1G66860,
AT1G66870, AT1G66920, AT1G66930, AT1G66940, AT1G67050, AT1G67060, AT1G67105, AT1G67120, AT1G67148, AT1G67150, AT1G67190, AT1G67238, AT1G67250, AT1G67270, AT1G67280, AT1G67300, AT1G67310, AT1G67325, AT1G67328, AT1G67340, AT1G67350, AT1G67390, AT1G67420, AT1G67430, AT1G67480,
AT1G67510, AT1G67520, AT1G67530, AT1G67570, AT1G67580, AT1G67590, AT1G67623, AT1G67635, AT1G67720, AT1G67800, AT1G67855, AT1G67870, AT1G67890, AT1G67900, AT1G68040, AT1G68140, AT1G68160, AT1G68180, AT1G68238, AT1G68240, AT1G68250, AT1G68270, AT1G68330, AT1G68340, AT1G68350,
AT1G68360, AT1G68390, AT1G68410, AT1G68430, AT1G68440, AT1G68470, AT1G68490, AT1G68500, AT1G68552, AT1G68570, AT1G68580, AT1G68600, AT1G68630, AT1G68710, AT1G68735, AT1G68780, AT1G68810, AT1G68845, AT1G68920, AT1G68950, AT1G68970, AT1G69050, AT1G69060, AT1G69070, AT1G69080,
AT1G69110, AT1G69130, AT1G69140, AT1G69150, AT1G69160, AT1G69170, AT1G69360, AT1G69420, AT1G69430, AT1G69450, AT1G69526, AT1G69570, AT1G69580, AT1G69587, AT1G69610, AT1G69760, AT1G69790, AT1G69818, AT1G69825, AT1G69840, AT1G69860, AT1G69890, AT1G69910, AT1G70020, AT1G70080,
AT1G70200, AT1G70209, AT1G70220, AT1G70250, AT1G70280, AT1G70360, AT1G70380, AT1G70420, AT1G70430, AT1G70470, AT1G70518, AT1G70590, AT1G70640, AT1G70680, AT1G70740, AT1G70770, AT1G70780, AT1G70782, AT1G70820, AT1G70860, AT1G70885, AT1G70900, AT1G70944, AT1G71140, AT1G71240,
AT1G71450, AT1G71470, AT1G71528, AT1G71680, AT1G71690, AT1G71691, AT1G71695, AT1G71700, AT1G71710, AT1G71828, AT1G71840, AT1G71866, AT1G71870, AT1G71900, AT1G71940, AT1G71950, AT1G71970, AT1G71980, AT1G72020, AT1G72070, AT1G72080, AT1G72090, AT1G72141, AT1G72160, AT1G72170,
AT1G72180, AT1G72200, AT1G72210, AT1G72350, AT1G72410, AT1G72416, AT1G72430, AT1G72460, AT1G72490, AT1G72500, AT1G72510, AT1G72550, AT1G72700, AT1G72720, AT1G72740, AT1G72760, AT1G72790, AT1G72800, AT1G72870, AT1G72880, AT1G72890, AT1G73130, AT1G73200, AT1G73210, AT1G73350,
AT1G73390, AT1G73460, AT1G73480, AT1G73490, AT1G73510, AT1G73600, AT1G73602, AT1G73610, AT1G73620, AT1G73630, AT1G73660, AT1G73770, AT1G73820, AT1G73875, AT1G73885, AT1G73920, AT1G73950, AT1G74010, AT1G74070, AT1G74140, AT1G74205, AT1G74330, AT1G74360, AT1G74440, AT1G74450,
AT1G74460, AT1G74470, AT1G74490, AT1G74510, AT1G74530, AT1G74570, AT1G74630, AT1G74640, AT1G74680, AT1G74750, AT1G74840, AT1G74870, AT1G74940, AT1G75050, AT1G75090, AT1G75160, AT1G75180, AT1G75295, AT1G75370, AT1G75388, AT1G75400, AT1G75420, AT1G75460, AT1G75480, AT1G75510,
AT1G75550, AT1G75580, AT1G75610, AT1G75620, AT1G75720, AT1G75730, AT1G75760, AT1G75770, AT1G75800, AT1G75880, AT1G75890, AT1G75891, AT1G75900, AT1G75920, AT1G75970, AT1G76110, AT1G76140, AT1G76170, AT1G76220, AT1G76240, AT1G76350, AT1G76360, AT1G76380, AT1G76480, AT1G76570,
AT1G76580, AT1G76590, AT1G76610, AT1G76660, AT1G76720, AT1G76728, AT1G76800, AT1G76810, AT1G76870, AT1G76878, AT1G76880, AT1G76892, AT1G77060, AT1G77090, AT1G77093, AT1G77145, AT1G77150, AT1G77190, AT1G77280, AT1G77290, AT1G77310, AT1G77330, AT1G77460, AT1G77525, AT1G77610,
AT1G77660, AT1G77682, AT1G77746, AT1G77765, AT1G77790, AT1G77800, AT1G77810, AT1G77840, AT1G77855, AT1G77880, AT1G77885, AT1G77960, AT1G77992, AT1G78020, AT1G78060, AT1G78095, AT1G78110, AT1G78170, AT1G78210, AT1G78230, AT1G78250, AT1G78265, AT1G78310, AT1G78330, AT1G78400,
AT1G78410, AT1G78420, AT1G78450, AT1G78460, AT1G78470, AT1G78480, AT1G78500, AT1G78865, AT1G78910, AT1G78922, AT1G78940, AT1G78995, AT1G79090, AT1G79290, AT1G79420, AT1G79470, AT1G79510, AT1G79640, AT1G79720, AT1G79910, AT1G79970, AT1G80170, AT1G80180, AT1G80200, AT1G80220,
AT1G80280, AT1G80360, AT1G80400, AT1G80440, AT1G80470, AT1G80530, AT1G80690, AT1G80700, AT1G80831, AT1G80870, AT1G80940, AT1G80950, AT2G01008, AT2G01010, AT2G01020, AT2G01023, AT2G01050, AT2G01240, AT2G01310, AT2G01422, AT2G01480, AT2G01580, AT2G01600, AT2G01630, AT2G01640,
AT2G01680, AT2G01690, AT2G01700, AT2G01810, AT2G01818, AT2G01820, AT2G01840, AT2G01900, AT2G01913, AT2G01970, AT2G01990, AT2G02050, AT2G02060, AT2G02061, AT2G02103, AT2G02148, AT2G02170, AT2G02210, AT2G02330, AT2G02370, AT2G02400, AT2G02430, AT2G02490, AT2G02515, AT2G02520,
AT2G02550, AT2G02630, AT2G02640, AT2G02670, AT2G02680, AT2G02690, AT2G02700, AT2G02720, AT2G02780, AT2G02830, AT2G02835, AT2G02870, AT2G02880, AT2G02900, AT2G03000, AT2G03010, AT2G03100, AT2G03130, AT2G03140, AT2G03250, AT2G03270, AT2G03280, AT2G03300, AT2G03330, AT2G03350,
AT2G03360, AT2G03370, AT2G03380, AT2G03420, AT2G03460, AT2G03470, AT2G03490, AT2G03500, AT2G03540, AT2G03560, AT2G03565, AT2G03570, AT2G03580, AT2G03640, AT2G03650, AT2G03700, AT2G03750, AT2G03790, AT2G03810, AT2G03850, AT2G03900, AT2G03913, AT2G03930, AT2G03932, AT2G03933,
AT2G03936, AT2G03950, AT2G03955, AT2G03958, AT2G03960, AT2G03970, AT2G03980, AT2G04036, AT2G04047, AT2G04050, AT2G04060, AT2G04063, AT2G04066, AT2G04070, AT2G04080, AT2G04090, AT2G04100, AT2G04115, AT2G04130, AT2G04190, AT2G04220, AT2G04250, AT2G04260, AT2G04280, AT2G04300,
AT2G04305, AT2G04400, AT2G04470, AT2G04480, AT2G04500, AT2G04510, AT2G04570, AT2G04580, AT2G04625, AT2G04675, AT2G04680, AT2G04770, AT2G04795, AT2G04800, AT2G04810, AT2G04870, AT2G04925, AT2G04930, AT2G05025, AT2G05050, AT2G05090, AT2G05110, AT2G05150, AT2G05160, AT2G05230,
AT2G05260, AT2G05294, AT2G05310, AT2G05330, AT2G05350, AT2G05370, AT2G05410, AT2G05420, AT2G05518, AT2G05540, AT2G05560, AT2G05580, AT2G05590, AT2G05600, AT2G05632, AT2G05635, AT2G05642, AT2G05645, AT2G05700, AT2G05720, AT2G05750, AT2G05755, AT2G05760, AT2G05765, AT2G05780,
AT2G05786, AT2G05812, AT2G05820, AT2G05830, AT2G05845, AT2G05914, AT2G05950, AT2G05970, AT2G06000, AT2G06020, AT2G06025, AT2G06045, AT2G06090, AT2G06095, AT2G06125, AT2G06166, AT2G06170, AT2G06220, AT2G06410, AT2G06420, AT2G06430, AT2G06500, AT2G06541, AT2G06550, AT2G06555,
AT2G06645, AT2G06660, AT2G06760, AT2G06822, AT2G06830, AT2G06845, AT2G06870, AT2G06875, AT2G06940, AT2G06960, AT2G06985, AT2G07020, AT2G07042, AT2G07100, AT2G07110, AT2G07150, AT2G07155, AT2G07170, AT2G07180, AT2G07185, AT2G07250, AT2G07270, AT2G07310, AT2G07360, AT2G07362,
AT2G07470, AT2G07500, AT2G07510, AT2G07521, AT2G07530, AT2G07580, AT2G07600, AT2G07620, AT2G07630, AT2G07640, AT2G07660, AT2G07687, AT2G07700, AT2G07740, AT2G07791, AT2G07880, AT2G08986, AT2G09795, AT2G09900, AT2G09960, AT2G09994, AT2G10020, AT2G10110, AT2G10120, AT2G10165,
AT2G10253, AT2G10260, AT2G10340, AT2G10405, AT2G10430, AT2G10450, AT2G10460, AT2G10530, AT2G10537, AT2G10555, AT2G10557, AT2G10608, AT2G10611, AT2G10740, AT2G10830, AT2G10850, AT2G10930, AT2G10931, AT2G10940, AT2G10960, AT2G10965, AT2G10975, AT2G10990, AT2G11005, AT2G11010,
AT2G11100, AT2G11140, AT2G11150, AT2G11170, AT2G11200, AT2G11235, AT2G11240, AT2G11345, AT2G11440, AT2G11670, AT2G11820, AT2G11870, AT2G11880, AT2G11910, AT2G11980, AT2G11983, AT2G12083, AT2G12190, AT2G12325, AT2G12330, AT2G12400, AT2G12405, AT2G12408, AT2G12410, AT2G12450,
AT2G12461, AT2G12462, AT2G12470, AT2G12500, AT2G12557, AT2G12620, AT2G12640, AT2G12646, AT2G12650, AT2G12720, AT2G12760, AT2G12770, AT2G12890, AT2G12935, AT2G12945, AT2G13110, AT2G13115, AT2G13116, AT2G13130, AT2G13140, AT2G13142, AT2G13150, AT2G13160, AT2G13190, AT2G13280,
AT2G13295, AT2G13335, AT2G13350, AT2G13430, AT2G13431, AT2G13440, AT2G13463, AT2G13469, AT2G13580, AT2G13630, AT2G13660, AT2G13665, AT2G13690, AT2G13710, AT2G13750, AT2G13760, AT2G13770, AT2G13840, AT2G13851, AT2G13865, AT2G13900, AT2G13940, AT2G13975, AT2G13990, AT2G14040,
AT2G14045, AT2G14060, AT2G14070, AT2G14080, AT2G14090, AT2G14110, AT2G14160, AT2G14220, AT2G14247, AT2G14255, AT2G14280, AT2G14370, AT2G14420, AT2G14440, AT2G14450, AT2G14500, AT2G14510, AT2G14520, AT2G14550, AT2G14600, AT2G14605, AT2G14640, AT2G14660, AT2G14661, AT2G14690
